Organism: Rattus norvegicus
Source: Alliance of Genome Resources disease annotations
Evidence codes: IEA electronic annotation

Associated genes (2):
- Rp2 (RP2 activator of ARL3 GTPase): implicated via orthology, IEA based on RP2 (Hsa), Rp2 (Mmu), rp2 (Dre)
- Arl3 (ARF like GTPase 3): implicated via orthology, IEA based on Arl3 (Mmu)

Disease: retinitis pigmentosa 2
A retinitis pigmentosa that has material basis in mutation in the RP2 gene on chromosome Xp11.3.
Identifier: DOID:0110415
Synonyms: RP2; RP2-RELATED CONDITION; RP2-RELATED DISORDERS
Parent terms: is a X-linked monogenic disease; is a retinitis pigmentosa
